Phenotype: dilated pulmonary artery
Species: Mus musculus
Database: Mouse Genome Informatics, Mammalian Phenotype annotations of single-gene genotypes
Description: the luminal space of the pulmonary artery is increased in volume or area, usually with an increase of contained fluid
Identifier: MP:0010557
Synonyms: dilated pulmonary arteries; pulmonary artery dilation
Parent terms: is a abnormal pulmonary artery morphology; is a dilated vasculature

Genes whose perturbation gives this phenotype (4):
- Nkx2-5 (NK2 homeobox 5): Nkx2-5<tm3.1Mwc>/Nkx2-5<+> PMID:28352650
- Ntf3 (neurotrophin 3): Ntf3<tm1Par>/Ntf3<tm1Par> PMID:8841198
- Ptger4 (prostaglandin E receptor 4 (subtype EP4)): Ptger4<tm1Sna>/Ptger4<tm1Sna> PMID:9600059
- Ptk7 (PTK7 protein tyrosine kinase 7): Ptk7<chz>/Ptk7<chz> PMID:20704721
